necrotic cell death variant WBPhenotype:0000415
Caenorhabditis elegans, WormEnrichr library RNAi Phenotypes WormBase 2018

Set type: genes associated with a phenotype

Genes (16):
vha-10 lgg-3 atg-5 cpl-1 unc-51 asp-4 lgg-1 clp-1 tra-3 let-70 atg-7 atg-9 vha-2 bec-1 atg-18 mtm-3
